ZNF267 (zinc finger protein 267)
Homo sapiens, ChEA3 tissue library, brain

Content: genes co-expressed with the factor in samples of this tissue

Co-expressed genes (300):
RP11-702F3.2 RPL5P19 MUSK RPS2P41 TNFAIP6 AC004069.1 CTD-2207L17.1 AC092933.3 NGLY1 RPS26P30 TMEM202 SLC29A4P1 SRMP1 RP11-285M22.2 NENFP2 RP3-405J10.5 RP11-232D9.1 RP4-717I23.2 RP11-697H10.1 AADACL2 OR6M1 RPL19P14 LINC02914 PES1P2 RP3-405J10.2
RP11-119H12.4 RP11-325O24.2 DDX43P1 OR2U1P MYO1H CYP24A1 NEK3 RP11-146E23.2 RP11-205A8.3 RAD51B FABP12 CTD-2547E10.6 COLEC10 RP11-403I13.4 FAM25A RP11-403I13.9 LGALS9DP GXYLT1P4 UGT2A3 OR3A3 RP11-351O2.2 C3orf85 DUXAP8 RP11-192I24.1 ADAM1A
PFN1P3 IFITM4P CTB-161M19.2 FAM197Y6 GLYATL3 SEC22B APOL6 AC007389.1 SAA2-SAA4 RP11-588H23.5 RP11-215A19.2 RP5-944M2.4 OOSP1 UGT2B17 RPSAP35 RP11-506K19.1 RPS3P1 FAM197Y8 RP11-50E11.2 NLRP3P1 RP11-382B18.5 RP11-100G15.10 RP11-411B10.8 RP11-359I18.1 BMS1
AC027682.1 KPNA7 IGHG4 ETF1P1 GS1-259H13.13 RP11-20P5.2 AC055876.1 RP1-73A14.1 RP11-637O19.3 AF011889.5 RP11-295P22.4 OR6E1P RP11-678D18.1 LA16C-60H5.7 RP11-496I2.5 RBMXL2 ENPP7P3 XXBAC-BPG181B23.6 ALG3P1 SCAMP1 RP11-316M21.9 RP11-672F9.1 ECT2 RP11-208G20.3 SYTL4
CCDC179 IGHG2 BUB1 RP11-1081M5.3 SPINK7 RP11-32B5.2 P2RY1 TMED5 RP11-368M16.7 XX-CR54.1 RP11-885B4.2 RPL23AP90 GEN1 XRCC4 CDC25C MBL3P FRG2LP CTD-2377D24.2 ACSM4 CTD-2285G11.1 ALPI ANKRD31 ST3GAL1P1 OR5BT1P RP11-788A1.1
SCLT1 C11orf97 OR5BK1P CEACAM20 RP11-369J21.13 ZNF281 CD48 RP11-249L12.1 TSSK1B RNASE2 NBEAP3 MMP12 ELK2AP RP11-69H7.2 HNRNPA3P11 RP11-457D20.1 FMO2 IGKJ2 SNX18P26 ZNF460 ZNF66 RP3-465N24.5 EIF2A DEFB109B CUL4A
TRPC5OS NUP88 RAD51AP1 ARHGEF6 FAM91A3P XRRA1 PIK3R6 FNIP1 BMS1P7 BRCA2 RDX SLC15A5 LRRCC1 RP11-495P10.10 RIF1 YTHDF3 CTB-95B16.1 TP53TG3 RNASE3 GJB4 GLUD1P6 ZNF705A RP11-365O16.5 LYPD8 RP11-350D23.4
GPR79P OSBPL9P3 TCF12 UOX LAMC3 RP11-478C6.5 SYT14P1 CREB1 CLDN34 CRNN MAML2 AC023908.1 RP11-1223D19.2 FAM197Y2 ZNF518A MMS22L CDCA7 ZBTB45P1 RP4-809F18.1 FABP5P15 RP11-349G13.1 ATP10B SPATA12 VENTXP7 NUSAP1
ADAM6 RBM26 DYNC2H1 SLC30A7 OVCH1 RAB18 THAP1 IGLC1 GNAI3 AC090954.5 RP11-131M6.1 RP5-1119A7.11 KATNBL1 ACOX2 RP11-343C2.9 POLR1HASP ERVW-1 RP11-426K3.1 TAOK1 RPL7L1P4 RP4-583P15.14 AC003002.4 RP11-11M20.2 LDHAL6CP RP11-701H24.9
AC018755.18 RP11-500M8.7 RP11-641C17.3 RS1 RP11-605P22.1 PRKG1 R3HDM2P1 BEST3 RPL7P19 RP11-175I6.1 CPSF3 RP1-172N19.1 MTND4P1 AC093724.2 ZNF43 ARF1P1 SP110 SNRPEP5 NBPF12 PGM2 RP11-139K1.2 EIF4E MIPEPP2 ZHX1 NUP43
SNAPC5P1 RANBP17 SIGLEC15 G2E3 RP11-392E22.5 ASCL5 NF1P8 ACSM5P1 WDHD1 RP11-63P12.2 KIF20B DEFB109A AC008072.1 KRT6C RP11-402P6.9 OR2C3 GS1-600G8.4 FAM111A STAB2 RP11-388G3.1 NHLRC2 ASPM CEP192 CEP295 CD177P1
HAPSTR1 C1QTNF3 OFD1P5Y CHD1 PRDM1 ABCB1 SNRPGP10 FAM238B PSMB11 RSPRY1 SLC6A21P SMC4 CCNC MRPL35P3 RP11-756A22.7 MRPL42P4 KIAA1586 NUF2 GUCY2C IRAK3 KIAA0586 STARD13 CNPY4 CTC-421K24.1 ARL6IP1
